Set: NR2F1
Species: Homo sapiens
Database: Harmonizome dataset Pathway Commons Protein-Protein Interactions
Description: nuclear receptor subfamily 2, group F, member 1. The protein encoded by this gene is a nuclear hormone receptor and transcriptional regulator. The encoded protein acts as a homodimer and binds to 5'-AGGTCA-3' repeats. Defects in this gene are a cause of Bosch-Boonstra optic atrophy syndrome (BBOAS). [provided by RefSeq, Apr 2014] (NCBI Entrez Gene Database, 7025)
Link: http://www.ncbi.nlm.nih.gov/gene/7025
Set type: interacting protein
Association: protein-protein associations from low-throughput or high-throughput protein-protein interaction data
Measurement: association by data aggregation

Genes (99):
- GTF2I (general transcription factor IIi)
- AHR (aryl hydrocarbon receptor)
- RAD50 (RAD50 double strand break repair protein)
- SP3 (Sp3 transcription factor)
- CLOCK (clock circadian regulator)
- UHRF2 (ubiquitin like with PHD and ring finger domains 2)
- MBD2 (methyl-CpG binding domain protein 2)
- BCL11B (BCL11 transcription factor B)
- SMARCB1 (SWI/SNF related BAF chromatin remodeling complex subunit B1)
- RAN (RAN, member RAS oncogene family)
- NFIC (nuclear factor I C)
- ESR1 (estrogen receptor 1)
- HMGB3 (high mobility group box 3)
- UBP1 (upstream binding protein 1)
- MTCL3 (MTCL family member 3)
- NCOA3 (nuclear receptor coactivator 3)
- SMARCC2 (SWI/SNF related BAF chromatin remodeling complex subunit C2)
- SAP130 (Sin3A associated protein 130)
- NFATC2 (nuclear factor of activated T cells 2)
- SMARCE1 (SWI/SNF related BAF chromatin remodeling complex subunit E1)
- HDAC1 (histone deacetylase 1)
- NSD1 (nuclear receptor binding SET domain protein 1)
- PARP2 (poly(ADP-ribose) polymerase 2)
- CHRAC1 (chromatin accessibility complex subunit 1)
- NR2F6 (nuclear receptor subfamily 2 group F member 6)
- UBC (ubiquitin C)
- MPPED2 (metallophosphoesterase domain containing 2)
- GRK5 (G protein-coupled receptor kinase 5)
- VRK1 (VRK serine/threonine kinase 1)
- COPS2 (COP9 signalosome subunit 2)
- DNTTIP1 (deoxynucleotidyltransferase terminal interacting protein 1)
- NCOA1 (nuclear receptor coactivator 1)
- MPPED1 (metallophosphoesterase domain containing 1)
- PKNOX1 (PBX/knotted 1 homeobox 1)
- TOPBP1 (DNA topoisomerase II binding protein 1)
- MDM2 (MDM2 proto-oncogene)
- HMGB1 (high mobility group box 1)
- NGEF (neuronal guanine nucleotide exchange factor)
- THRA (thyroid hormone receptor alpha)
- ELAVL1 (ELAV like RNA binding protein 1)
- TFAP4 (transcription factor AP-4)
- TFCP2L1 (transcription factor CP2 like 1)
- ARID2 (AT-rich interaction domain 2)
- MIDEAS (mitotic deacetylase associated SANT domain protein)
- HDAC2 (histone deacetylase 2)
- POLE2 (DNA polymerase epsilon 2, accessory subunit)
- ESRRA (estrogen related receptor alpha)
- HNF4A (hepatocyte nuclear factor 4 alpha)
- HPF1 (histone PARylation factor 1)
- PPP6R3 (protein phosphatase 6 regulatory subunit 3)
- ISL1 (ISL LIM homeobox 1)
- EHMT1 (euchromatic histone lysine methyltransferase 1)
- SIN3B (SIN3 transcription regulator family member B)
- APEX1 (apurinic/apyrimidinic endodeoxyribonuclease 1)
- CBX5 (chromobox 5)
- EHMT2 (euchromatic histone lysine methyltransferase 2)
- MAP6 (microtubule associated protein 6)
- TTF2 (transcription termination factor 2)
- ZHX3 (zinc fingers and homeoboxes 3)
- THYN1 (thymocyte nuclear protein 1)
- INO80E (INO80 complex subunit E)
- PHB2 (prohibitin 2)
- PRDM16 (PR/SET domain 16)
- ZZZ3 (zinc finger ZZ-type containing 3)
- CTBP1 (C-terminal binding protein 1)
- SP1 (Sp1 transcription factor)
- NCOR2 (nuclear receptor corepressor 2)
- PCNA (proliferating cell nuclear antigen)
- S100A8 (S100 calcium binding protein A8)
- BRCA1 (BRCA1 DNA repair associated)
- TERF2IP (TERF2 interacting protein)
- NR2F2 (nuclear receptor subfamily 2 group F member 2)
- USF2 (upstream transcription factor 2, c-fos interacting)
- WIZ (WIZ zinc finger)
- MTA3 (metastasis associated 1 family member 3)
- ZBTB7B (zinc finger and BTB domain containing 7B)
- BCL11A (BCL11 transcription factor A)
- TFCP2 (transcription factor CP2)
- BRD7 (bromodomain containing 7)
- YEATS2 (YEATS domain containing 2)
- TERF2 (telomeric repeat binding factor 2)
- ARID1A (AT-rich interaction domain 1A)
- HMGB2 (high mobility group box 2)
- CTCF (CCCTC-binding factor)
- ZNF462 (zinc finger protein 462)
- GRIP1 (glutamate receptor interacting protein 1)
- ZNF335 (zinc finger protein 335)
- PFDN1 (prefoldin subunit 1)
- ZBTB7A (zinc finger and BTB domain containing 7A)
- NAV3 (neuron navigator 3)
- EEF1D (eukaryotic translation elongation factor 1 delta)
- BTAF1 (B-TFIID TATA-box binding protein associated factor 1)
- CKAP5 (cytoskeleton associated protein 5)
- CABIN1 (calcineurin binding protein 1)
- RXRA (retinoid X receptor alpha)
- NFIA (nuclear factor I A)
- GTF2B (general transcription factor IIB)
- MDC1 (mediator of DNA damage checkpoint 1)
- DDX39B (DExD-box helicase 39B)
